Gene set: BL2155 (USP34)
Species: Homo sapiens
Database: Harmonizome dataset NURSA Protein Complexes
Set type: protein complex
Association: protein-protein complex associations by identification of protein in complex recovered using IP-MS
Measurement: protein complex by immuno-precipitation followed by mass spectrometry

Genes (132):
ACTB, ACTC1, ACTL6A, ANKRD62, ANLN, ANXA2, B3GLCT, BCL7C, CCAR2, CCT2, CCT8, CDC5L, CDK9, CLASP1, CNOT1, DDB1, DDX17, DDX46, DDX5, DDX52, DHX15, DHX9, DIDO1, DNTTIP1, DOCK7,
DSP, EEF1A1, EEF1A2, EFTUD2, EPRS1, EXOSC1, FIP1L1, GATAD2A, GOLGA4, GTF3C1, GTF3C4, GTF3C5, HCFC1, HDAC1, HECTD3, HNRNPA1, HNRNPAB, HNRNPC, HNRNPD, HNRNPM, HNRNPR, HNRNPU, HSPA1B, HSPA1L, HSPA5,
HSPA6, HSPA8, HSPA9, HSPD1, IARS1, ILF2, ILF3, KARS1, KDM1A, KIF21A, KIF23, LMNA, LRCH1, MATR3, MKI67, MSH2, MTA2, NUCLEOLIN, NUMA1, NUP205, PABPC1, PBRM1, PCBP1, PCBP2, PRDX1,
PRPF8, PTBP1, PUF60, RACGAP1, RANGAP1, RBFOX2, RBM14, RBM15, RBM39, RBMXL1, RCOR1, RFC2, RFC3, RFC4, RFC5, RIF1, RPL11, RPL15, RPL29, RPL6, RPL7, RPL7A, RPLP0, RPS3, RPS4X,
RPS8, RUVBL1, SART1, SCAF11, SEC13, SEPTIN9, SF3A1, SF3B3, SFPQ, SHANK3, SHMT1, SHMT2, SMARCA1, SMARCC2, SNRNP200, SPATA7, TARDBP, TBL1XR1, TBL3, TCOF1, TNK1, TOP2A, TOP2B, TPD52L2, TPR,
TUBA3E, TUBB, U2AF1, VIM, WDR47, WDR77, XRCC6
